# lagging strand elongation

Organism: Xenopus tropicalis
Source: Gene Ontology annotations
Aspect: biological process
Evidence codes: IBA biological aspect of ancestor

The process in which an existing DNA strand is extended in a net 3' to 5' direction by activities including the addition of nucleotides to the 3' end of the strand, complementary to an existing template, as part of DNA replication. Lagging strand DNA elongation proceeds by discontinuous synthesis of short stretches of DNA, known as Okazaki fragments, from RNA primers; these fragments are then joined by DNA ligase. Although each segment of nascent DNA is synthesized in the 5' to 3' direction, the overall direction of lagging strand synthesis is 3' to 5', mirroring the progress of the replication fork.

Genes annotated directly (3):
- pola1 (polymerase (DNA directed), alpha 1, catalytic subunit): involved in, IBA
- lig1 (ligase I, DNA, ATP-dependent): involved in, IBA
- lig3 (ligase III, DNA, ATP-dependent): involved in, IBA

Identifier: GO:0006273
Parent terms: is a DNA strand elongation involved in DNA replication
Child terms with annotated genes: DNA replication, Okazaki fragment processing (1)
